# aminophospholipid translocation

Organism: Sus scrofa
Source: Gene Ontology annotations
Aspect: biological process
Evidence codes: IEA electronic annotation

The movement of an aminophospholipid molecule from one leaflet of a membrane bilayer to the opposite leaflet.

Genes annotated directly: involved in, IEA (4):
ATP11A, ATP8A1, CDC50A, CDC50B

Identifier: GO:0140331
Parent terms: is a aminophospholipid transport; is a phospholipid translocation
